Organism: Sus scrofa
Source: Gene Ontology annotations
Aspect: molecular function
Evidence codes: IEA electronic annotation

Genes annotated directly (1):
- PTDSS1 (phosphatidylserine synthase 1): enables, IEA

GO term: L-serine-phosphatidylcholine phosphatidyltransferase activity
Catalysis of the reaction: a 1,2-diacyl-sn-glycero-3-phosphocholine + L-serine = 1,2-diacyl-sn-glycero-3-phospho-L-serine + choline.
Identifier: GO:0106258
Parent terms: is a phosphotransferase activity, for other substituted phosphate groups
